Organism: Rattus norvegicus
Source: Gene Ontology annotations
Aspect: molecular function
Evidence codes: IBA biological aspect of ancestor; IDA direct assay; IEA electronic annotation; IMP mutant phenotype; ISO sequence orthology; ISS sequence or structural similarity

Genes annotated directly (5):
- Ehhadh: enables, IDA PMID:12106015; IDA PMID:4019459; IEA; ISS; 2 more
- Hadh: enables, IMP PMID:17491019; IEA; ISS; IBA; 1 more
- Hadha: enables, IDA PMID:1730633; IMP PMID:8253773; IEA
- Hsd17b10: enables, IEA; ISS; ISO
- Hsd17b4: enables, ISO

GO term: (3S)-3-hydroxyacyl-CoA dehydrogenase (NAD+) activity
Catalysis of the reaction: a (3S)-3-hydroxyacyl-CoA + NAD+ = a 3-oxoacyl-CoA + NADH + H+.
Identifier: GO:0003857
Parent terms: is a oxidoreductase activity, acting on the CH-OH group of donors, NAD or NADP as acceptor
Child terms with annotated genes: long-chain (3S)-3-hydroxyacyl-CoA dehydrogenase (NAD+) activity (4)
